Gene set: intrahepatic bile duct development (GO:0035622)
Species: Danio rerio
Database: FishEnrichr library GO Biological Process 2018
Set type: genes annotated to a Gene Ontology biological process

Genes (15):
snapc2 vps33b atp6ap2 cldn15lb prickle1a cdk5r1a gpc1a rargb snapc4 hnf1ba dnmt1 arf6a arf6b zeb2b onecut1
